choline transmembrane transporter activity
Schizosaccharomyces pombe, Gene Ontology annotations

Enables the transfer of choline from one side of a membrane to the other. Choline (2-hydroxyethyltrimethylammonium) is an amino alcohol that occurs widely in living organisms as a constituent of certain types of phospholipids and in the neurotransmitter acetylcholine.

Identifier: GO:0015220
Synonyms: choline permease activity
Parent terms: is a transmembrane transporter activity
Aspect: molecular function
Evidence codes: ISS sequence or structural similarity

Genes annotated directly (1):
- ctl1 (choline transmembrane transporter family protein): enables, ISS
